Organism: Homo sapiens
Source: Enrichr library TISSUES Curated 2025
Set type: genes or proteins expressed in a tissue or cell type
Resource: https://tissues.jensenlab.org/Search

Genes (23):
PDHX ABAT ABCC8 GAD2 NKX6-1 NEK7 SPTLC2 GAD1 PTPRN SMIM22 GLP1R VAPA HTATIP2 PLA2G6 SCGN ISL1 IGF2BP2 MAZ ECI2 PFKP ICA1 CACNA1D SOX13

Set: ENDOCRINE PANCREAS
